Organism: Homo sapiens
Source: Rat Genome Database disease ontology annotations
Evidence codes: IAGP association of genotype and phenotype

Genes annotated directly (26):
- AUTS2 (activator of transcription and developmental regulator AUTS2): IAGP from ClinVar PMID:25741868
- C2CD3 (C2 domain containing 3 centriole elongation regulator): IAGP from ClinVar PMID:25741868
- CA5A (carbonic anhydrase 5A): IAGP from ClinVar PMID:25741868
- CHD4 (chromodomain helicase DNA binding protein 4): IAGP from ClinVar PMID:25741868
- COL1A2 (collagen type I alpha 2 chain): IAGP from ClinVar PMID:16705691
- CREBBP (CREB binding lysine acetyltransferase): IAGP from ClinVar PMID:25741868
- DOCK8 (dedicator of cytokinesis 8): IAGP from ClinVar PMID:25741868
- EZH1 (enhancer of zeste 1 polycomb repressive complex 2 subunit): IAGP from ClinVar PMID:25741868
- FGD1 (FYVE, RhoGEF and PH domain containing 1): IAGP from ClinVar PMID:11093277
- HMGCL (3-hydroxy-3-methylglutaryl-CoA lyase): IAGP from ClinVar PMID:12746442
- IGHMBP2 (immunoglobulin mu DNA binding protein 2): IAGP from ClinVar PMID:14681881
- KANSL1 (KAT8 regulatory NSL complex subunit 1): IAGP from ClinVar
- LTBP4 (latent transforming growth factor beta binding protein 4): IAGP from ClinVar PMID:25741868
- MTFMT (mitochondrial methionyl-tRNA formyltransferase): IAGP from ClinVar PMID:21907147
- OXCT1 (3-oxoacid CoA-transferase 1): IAGP from ClinVar PMID:25741868
- PCLO (piccolo presynaptic cytomatrix protein): IAGP from ClinVar PMID:25741868
- PIK3CA (phosphatidylinositol-4,5-bisphosphate 3-kinase catalytic subunit alpha): IAGP from ClinVar PMID:22209294
- PLA2G6 (phospholipase A2 group VI): IAGP from ClinVar PMID:19138334
- RAB3GAP2 (RAB3 GTPase activating non-catalytic protein subunit 2): IAGP from ClinVar PMID:25741868
- SFTPC (surfactant protein C): IAGP from ClinVar PMID:11893657
- SMPD1 (sphingomyelin phosphodiesterase 1): IAGP from ClinVar PMID:25741868
- SPINK1 (serine peptidase inhibitor Kazal type 1): IAGP from ClinVar PMID:10691414
- STAT3 (signal transducer and activator of transcription 3): IAGP from ClinVar PMID:17676033
- STING1 (stimulator of interferon response cGAMP interactor 1): IAGP from ClinVar PMID:25741868
- TMEM70 (transmembrane protein 70): IAGP from ClinVar PMID:17576681
- VHL (von Hippel-Lindau tumor suppressor): IAGP from ClinVar PMID:10878807

Disease: Tachypnea
Increased RESPIRATORY RATE.
Identifier: DOID:9008811
Synonyms: Tachypneas
Parent terms: is a Respiratory Signs and Symptoms; is a Respiration Disorders
